SMDVL
Caenorhabditis elegans, Alliance of Genome Resources curated wild-type expression

Ring motor neuron/interneuron, has a posteriorly direct ed process that runs sublaterally

Identifier: WBbt:0004970
Parent terms: is a lateral ganglion left neuron; is a SMD

Genes expressed here (82):
- acc-1 (Acetylcholine-gated chloride channel subunit acc-1;Ligand-gated ion channel 50): (Nematoda Life Stage, in situ reporter) PMID:26705699
- ace-3 (Carboxylic ester hydrolase): (Nematoda Life Stage, in situ reporter) PMID:26705699
- ace-4 (Carboxylic ester hydrolase): (Nematoda Life Stage, in situ reporter) PMID:26705699
- acr-15 (Acetylcholine receptor subunit alpha-type acr-15): (Nematoda Life Stage, in situ reporter) PMID:17081982
- acr-16 (Acetylcholine receptor subunit alpha-type acr-16): (Nematoda Life Stage, in situ reporter) PMID:17081982
- acr-5 (Acetylcholine receptor subunit alpha-type acr-5): (Nematoda Life Stage, in situ reporter) PMID:33378642
- add-1 (Adducin-related protein 1;Class II aldolase/adducin N-terminal domain-containing protein): (Nematoda Life Stage, in situ reporter) PMID:22307086
- C15C8.4 (Alpha-2-macroglobulin RAP C-terminal domain-containing protein): (Nematoda Life Stage, in situ reporter) PMID:33378642
- casy-1 (Calsyntenin C-terminal domain-containing protein;Secreted calsyntenin-1): (Nematoda Life Stage, in situ reporter) PMID:19287492
- ceh-100 (Homeobox domain-containing protein): (L4 larva Ce, expression assay) PMID:32814896
- ceh-21 (Homeobox protein ceh-21): (L4 larva Ce, in situ reporter) PMID:32814896
- ceh-24 (Homeobox protein ceh-24): (2-fold embryo Ce, in situ reporter) PMID:28846083; (Nematoda Life Stage, in situ reporter) PMID:9425137; 7 more
- ceh-30 (Homeobox protein ceh-30): (L4 larva Ce, in situ reporter) PMID:32814896
- ceh-32 (Homeobox protein ceh-32): (L4 larva Ce, expression assay) PMID:32814896
- ceh-38 (Homeobox protein ceh-38;One cut domain family member): (L4 larva Ce, in situ reporter) PMID:32814896
- ceh-39 (Homeobox protein ceh-39): (L4 larva Ce, in situ reporter) PMID:32814896
- ceh-41 (Homeobox domain-containing protein): (L4 larva Ce, in situ reporter) PMID:32814896
- ceh-44 (Homeobox protein cut-like ceh-44): (L4 larva Ce, expression assay) PMID:32814896
- ceh-48 (One cut domain family member): (L4 larva Ce, in situ reporter) PMID:32814896
- ceh-58 (Homeobox domain-containing protein): (L4 larva Ce, expression assay) PMID:32814896
- ceh-74 (Homeobox domain-containing protein): (L4 larva Ce, in situ reporter) PMID:32814896
- ceh-82 (Homeobox domain-containing protein): (L4 larva Ce, in situ reporter) PMID:32814896
- ceh-88 (Homeobox domain-containing protein): (L4 larva Ce, in situ reporter) PMID:32814896
- ceh-89 (Homeodomain-only protein): (L4 larva Ce, expression assay) PMID:32814896
- cho-1 (High-affinity choline transporter 1): (Nematoda Life Stage, in situ reporter) PMID:33378642; (Nematoda Life Stage, in situ reporter) PMID:26705699
- ckr-1 (G-protein coupled receptors family 1 profile domain-containing protein): (Nematoda Life Stage, in situ reporter) PMID:35139370; (Nematoda Life Stage, in situ reporter) PMID:34766905
- dop-6 (G-protein coupled receptors family 1 profile domain-containing protein): (Nematoda Life Stage, in situ reporter) PMID:33378642
- egl-4 (cGMP-dependent protein kinase;cGMP-dependent protein kinase egl-4): (Nematoda Life Stage, in situ reporter) PMID:12571101; (Nematoda Life Stage, in situ reporter) PMID:12495624
- exc-7 (RRM domain-containing protein): (newly molted young adult hermaphrodite Ce, expression assay) PMID:32550450
- flp-12 (FMRF-Like Peptide): (Nematoda Life Stage, in situ reporter) PMID:33378642
- flp-13 (SPSAVPLIRF-amide): (Nematoda Life Stage, in situ reporter) PMID:33378642
- flp-22 (SPSAKWMRF-amide 3): (Nematoda Life Stage, in situ reporter) PMID:15236235
- flp-7 (TPMQRSSMVRF-amide 2): (Nematoda Life Stage, in situ reporter) PMID:33378642
- gab-1 (Gamma-aminobutyric acid receptor subunit beta): (Nematoda Life Stage, in situ reporter) PMID:27740909
- gbb-1 (G-protein coupled receptors family 3 profile domain-containing protein;Gamma-aminobutyric acid type B receptor subunit 1): (Nematoda Life Stage, in situ reporter) PMID:27138642
- glc-3 (Ig-like domain-containing protein): (Nematoda Life Stage, in situ reporter) PMID:33378642
- glr-1 (Glutamate receptor 1): (Nematoda Life Stage, expression assay) PMID:7477294; (Nematoda Life Stage, in situ reporter) PMID:11222641; 3 more
- glr-4 (GLutamate Receptor family (AMPA)): (Nematoda Life Stage, in situ reporter) PMID:11222641; (Nematoda Life Stage, in situ reporter) PMID:33378642
- glr-5 (GLutamate Receptor family (AMPA)): (Nematoda Life Stage, in situ reporter) PMID:11222641
- goa-1 (Guanine nucleotide-binding protein G(o) subunit alpha): (Nematoda Life Stage, in situ reporter) PMID:7886454
- gpa-11 (Guanine nucleotide-binding protein alpha-11 subunit): (Nematoda Life Stage, in situ reporter) PMID:33378642
- grk-2 (G protein-coupled receptor kinase 2): (Nematoda Life Stage, in situ reporter) PMID:28968387
- hecw-1 (E3 ubiquitin-protein ligase hecw-1): (Nematoda Life Stage, in situ reporter) PMID:24098140
- knl-1 (Outer kinetochore KNL1 complex subunit knl-1): (Nematoda Life Stage, expression assay) PMID:38656792
- lad-2 (Ig-like domain-containing protein;Neuroglian): (Nematoda Life Stage, in situ reporter) PMID:33378642
- lgc-37 (Ligand-Gated ion Channel): (Nematoda Life Stage, in situ reporter) PMID:27740909
- lgc-38 (Gamma-aminobutyric acid receptor subunit beta): (Nematoda Life Stage, in situ reporter) PMID:27740909
- lgc-51 (Ligand-Gated ion Channel): (Nematoda Life Stage, in situ reporter) PMID:34388373
- lgc-52 (Ligand-gated ion channel 50): (Nematoda Life Stage, in situ reporter) PMID:34388373
- lgc-55 (Ligand-Gated ion Channel): (Nematoda Life Stage, in situ reporter) PMID:19477154
- lgc-57 (Glycine receptor subunit beta-type 4): (Nematoda Life Stage, in situ reporter) PMID:33378642; (Nematoda Life Stage, in situ reporter)
- lgc-58 (Ligand-Gated ion Channel): (Nematoda Life Stage, in situ reporter)
- lim-4 (LIM/homeobox protein lim-4): (L4 larva Ce, in situ reporter) PMID:32814896
- lin-41 (Protein lin-41): (Nematoda Life Stage, expression assay) PMID:35622497
- mab-3 (Protein male abnormal 3): (L4 larva Ce, expression assay) PMID:30599092; (adult Ce, expression assay) PMID:30599092
- msi-1 (RNA-binding protein Musashi homolog 1): (Nematoda Life Stage, in situ reporter) PMID:24630719
- ndc-80 (Kinetochore protein ndc-80): (Nematoda Life Stage, expression assay) PMID:38656792
- ntr-2 (Nematocin receptor 2): (Nematoda Life Stage, in situ reporter) PMID:23112335
- ocr-2 (Ion transport domain-containing protein): (Nematoda Life Stage, in situ reporter) PMID:33378642
- odr-2 (Homolog of Odr-2 (Two);Protein quiver;Protein sleepless): (Nematoda Life Stage, in situ reporter) PMID:11139503
- pdf-1 (Pigment dispersing factor homolog pdf-1): (Nematoda Life Stage, in situ reporter) PMID:33378642
- pxf-1 (Rap guanine nucleotide exchange factor;Rap guanine nucleotide exchange factor 2): (Nematoda Life Stage, in situ reporter) PMID:15525675
- rig-1 (neuRonal IGCAM): (Nematoda Life Stage, in situ reporter) PMID:19341471
- rig-5 (Ig-like domain-containing protein): (Nematoda Life Stage, in situ reporter) PMID:19341471
- rig-6 (Contactin rig-6): (Nematoda Life Stage, in situ reporter) PMID:19341471
- sax-3 (Protein sax-3): (Nematoda Life Stage, in situ reporter) PMID:33378642; (Nematoda Life Stage, in situ reporter) PMID:9458046
- ser-2 (G-protein coupled receptors family 1 profile domain-containing protein;Tyramine receptor Ser-2): (Nematoda Life Stage, in situ reporter) PMID:33378642
- srab-20 (Serpentine Receptor, class AB (Class A-like)): (Nematoda Life Stage, in situ reporter) PMID:33378642
- srv-32 (G-protein coupled receptors family 1 profile domain-containing protein): (Nematoda Life Stage, in situ reporter) PMID:33378642
- srx-3 (7TM GPCR serpentine receptor class x (Srx) domain-containing protein): (Nematoda Life Stage, in situ reporter) PMID:29293491
- trp-1 (Transient receptor ion channel domain-containing protein;Transient-receptor-potential-like protein): (Nematoda Life Stage, in situ reporter) PMID:29883446
- trp-2 (Transient receptor ion channel domain-containing protein): (Nematoda Life Stage, in situ reporter) PMID:29883446
- unc-17 (Vesicular acetylcholine transporter unc-17): (Nematoda Life Stage, in situ reporter) PMID:26705699
- unc-42 (Homeobox protein unc-42): (L4 larva Ce, expression assay) PMID:32814896; (Nematoda Life Stage, in situ reporter) PMID:33378642; 2 more
- unc-47 (Vesicular GABA transporter): (Nematoda Life Stage, in situ reporter) PMID:27740909
- unc-7 (Innexin;Innexin unc-7): (Nematoda Life Stage, in situ reporter) PMID:19621339
- unc-8 (Degenerin unc-8): (Nematoda Life Stage, in situ reporter) PMID:33378642
- unc-9 (Innexin;Innexin unc-9): (Nematoda Life Stage, in situ reporter) PMID:19621339
- vab-8 (Kinesin-like protein vab-8): (Nematoda Life Stage, immunohistochemistry) PMID:9581759
- wrk-1 (Ig-like domain-containing protein): (Nematoda Life Stage, in situ reporter) PMID:19341471; (Nematoda Life Stage, in situ reporter) PMID:17027485
- zag-1 (Zinc finger E-box-binding homeobox protein zag-1): (Nematoda Life Stage, in situ reporter) PMID:30291162; (L4 larva Ce, in situ reporter) PMID:32814896
- zfh-2 (Zinc Finger and Homeobox;Zinc finger homeobox protein 4;Zinc finger protein): (L4 larva Ce, expression assay) PMID:32814896
